Therapeutic Target Database, clinical trial target

Drugs by highest clinical status
Phase 2: PH10 nasal spray (modulator)


Target: Chemosensory receptor (CheR)
